# phospholipid scramblase activity

Organism: Macaca mulatta
Source: Gene Ontology annotations
Aspect: molecular function
Evidence codes: IBA biological aspect of ancestor; IEA electronic annotation; ISS sequence or structural similarity

Catalysis of the movement of phospholipids from one membrane bilayer leaflet to the other, by an ATP-independent mechanism.

Genes annotated directly (3):
- ATG9A (autophagy related 9A): enables, IBA
- PLSCR1 (phospholipid scramblase 1): enables, IEA; ISS
- ATG9B (autophagy related 9B): enables, IBA

Genes annotated directly: enables, IBA; IEA (5):
- ANO7 (anoctamin 7)
- LOC100425888
- LOC715778
- PLSCR5 (phospholipid scramblase family member 5)
- VMP1 (vacuole membrane protein 1)

Genes annotated directly: enables, IEA; IBA (6):
- ANO4 (anoctamin 4)
- ANO3 (anoctamin 3)
- PLSCR4 (phospholipid scramblase 4)
- PLSCR2 (phospholipid scramblase 2)
- PLSCR3 (phospholipid scramblase 3)
- ANO6 (anoctamin 6)

Genes annotated directly: enables, IEA (7):
TMEM63B, TMEM41B, SERINC3, SERINC5, VDAC2, CLPTM1L, XKR8

Identifier: GO:0017128
Parent terms: is a intramembrane lipid carrier activity
